postsynapse
Homo sapiens, SynGO expert annotations, shown on human orthologs

Identifier: GO:0098794
Parent terms: under synapse
Child terms with annotated genes: postsynaptic cytosol (51); postsynaptic cytoskeleton (28); spine apparatus (8); postsynaptic Golgi apparatus (4); postsynaptic specialization (416); postsynaptic endocytic zone (20); postsynaptic endosome (24); postsynaptic membrane (151); postsynaptic ribosome (70); postsynaptic ER (9)
Further genes annotated only to more specific terms: 655

Genes annotated directly (263):
- MAP2: (Intact tissue, Antibody, Electron Microscopy) PMID 2743390
- STAU2: (Cultured neurons, Antibody, Confocal) PMID 16418534
- HTR4: (Intact tissue, Antibody, Confocal) PMID 29706583
- CDH1: (Intact tissue, Antibody, Western blot, Biochemical fractionation) PMID 21186356
- SUMO2 (small ubiquitin like modifier 2): (Intact tissue, Antibody, Confocal, Western blot, Biochemical fractionation) PMID 37009224
- APC2: (Intact tissue, Antibody, Western blot, Biochemical fractionation) PMID 21186356
- APPL1: (Cultured neurons, Antibody, Confocal) PMID 21236345
- CNN3 (calponin 3): (Intact tissue, Antibody, Electron Microscopy) PMID 11134639
- DBNL: (Intact tissue, Antibody, Electron Microscopy) PMID 11595038
- NGEF: (Intact tissue, Cultured neurons, Antibody, Confocal, Biochemical fractionation) PMID 17143272
- ADD1: (Intact tissue, Antibody, Confocal) PMID 21435557
- FGF7: (Cultured neurons, Over-expression, Antibody, Confocal) PMID 20505669
- DNAJB1: (Intact tissue, Antibody, Electron Microscopy, Western blot, Biochemical fractionation) PMID 9878698
- RHOG: (Cultured neurons, Over-expression, RNAi / shRNA, Confocal) PMID 21900250
- DOCK1: (Cultured neurons, Over-expression, Antibody, Confocal) PMID 21900250
- RAC3: (Cultured neurons, Over-expression, Confocal) PMID 31369617
- SHROOM4: (Cultured neurons, Intact tissue, Antibody, Super resolution, Biochemical fractionation, Electron Microscopy) PMID 28262662
- BEGAIN: (Intact tissue, Cultured neurons, Antibody, Wide-field fluorescence, IP + WB/MSMS, Y2H) PMID 9756850
- SYT11: (Intact tissue, Antibody, Electron Microscopy) PMID 22960622
- BIN1: (Intact tissue, Antibody, Electron Microscopy, Super resolution) PMID 30967682
- NAPB: (Intact tissue, Antibody, Electron Microscopy, Microscopy, Western blot, Biochemical fractionation) PMID 11718992
- CASKIN1: (Cultured neurons, Over-expression, Genetic transformation, Confocal) PMID 31727973
- HNRNPAB: (Intact tissue, Antibody, Electron Microscopy) PMID 21471000
- FXR2 (FMR1 autosomal homolog 2): (Cultured neurons, Antibody, Super resolution) PMID 27770568
- UBE3B (ubiquitin protein ligase E3B): (Cultured neurons, Genetic transformation, Antibody, Western blot, Biochemical fractionation, Confocal) PMID 32249816
- IQGAP1: (Cultured neurons, Non-neuronal tissue, Cell-free system, Over-expression, Confocal, Y2H, IP + WB/MSMS) PMID 16190873
- ARFGEF2: (Intact tissue, Antibody, Electron Microscopy) PMID 15198677
- STRN3: (Intact tissue, Cultured neurons, Antibody, Electron Microscopy, Confocal) PMID 16445688
- TRIM3: (Intact tissue, Cultured neurons, Antibody, Confocal, Western blot, Biochemical fractionation) PMID 20352094
- TENT2: (Cultured neurons, Antibody, Confocal) PMID 22727665
- SLC24A2: (Intact tissue, Antibody, Electron Microscopy) PMID 26410028
- KIDINS220: (Intact tissue, Cultured neurons, Antibody, Electron Microscopy) PMID 20547223
- ENAH: (Cultured neurons, Antibody, Confocal) PMID 16376568
- SPTAN1: (Cultured neurons, Antibody, Confocal) PMID 11454415
- SMO: (Intact tissue, Cultured neurons, Antibody, Electron Microscopy) PMID 21618238
- FILIP1: (Cultured neurons, Over-expression, Confocal) PMID 25220605
- RGS7BP: (Intact tissue, Antibody, Electron Microscopy) PMID 27965545
- PTN: (Intact tissue, Antibody, Electron Microscopy) PMID 7955321
- DSTN: (Cultured neurons, Intact tissue, Antibody, Electron Microscopy, Confocal) PMID 22046357
- WASL: (Cultured neurons, Over-expression, Antibody, Wide-field fluorescence) PMID 18430734
- EPB41L1 (erythrocyte membrane protein band 4.1 like 1): (Intact tissue, Antibody, Electron Microscopy) PMID 17335044
- SWAP70: (Cultured neurons, Over-expression, Confocal) PMID 30123108
- CPSF2: (Intact tissue, Cultured neurons, Antibody, Confocal, Western blot, Biochemical fractionation) PMID 11980711
- PPP1R1B: (Cultured neurons, Antibody, Super resolution) PMID 24058659
- FMNL2: (Cultured neurons, Over-expression, Super resolution) PMID 25293574
- GRIP1: (Cultured neurons, Antibody, Wide-field fluorescence) PMID 9069286
- MIB2 (MIB E3 ubiquitin protein ligase 2): (Cultured neurons, Antibody, Confocal, IP + WB/MSMS) PMID 17962190
- CTTN: (Intact tissue, Antibody, Electron Microscopy, Confocal) PMID 15548644
- FXR1: (Intact tissue, Antibody, Super resolution) PMID 27770568
- PSD2: (Intact tissue, Antibody, Electron Microscopy, Confocal, Western blot, Biochemical fractionation) PMID 15836626
- NSMF: (Intact tissue, Antibody, Electron Microscopy) PMID 18303947
- NEDD8: (Cultured neurons, Antibody, Confocal) PMID 32726795
- RNF220: (Intact tissue, Cultured neurons, Genetic transformation, Antibody, Over-expression, Confocal, Western blot, Biochemical fractionation, IP + WB/MSMS, Whole-cell patch clamp) PMID 36179027
- EPN1: (Intact tissue, Antibody, Electron Microscopy) PMID 16320245
- PDLIM5: (Cultured neurons, Antagonist / agonist, Antibody, Confocal) PMID 19900557
- PTPN1: (Cultured neurons, Antibody, Confocal) PMID 22844492
- MYO5B: (Cultured neurons, Antibody, Confocal) PMID 18984164
- ELMO1: (Cultured neurons, Over-expression, Antibody, Confocal) PMID 21900250; (Cultured neurons, Over-expression, Confocal) PMID 29949770
- DOCK4 (dedicator of cytokinesis 4): (Cultured neurons, Antibody, RNAi / shRNA, Confocal) PMID 23536706
- PPP1CC: (Intact tissue, Antibody, Electron Microscopy) PMID 7724573
- KIF3A: (Intact tissue, Cultured neurons, Over-expression, Antagonist / agonist, Antibody, Confocal, IP + WB/MSMS, Western blot) PMID 26335646
- NTRK2: (Cultured neurons, Over-expression, Confocal) PMID 25632160
- SHH: (Intact tissue, Antibody, Electron Microscopy) PMID 22446553
- FGFR1: (Cultured neurons, Over-expression, Confocal) PMID 32324534
- TRIM47: (Cultured neurons, Intact tissue, Antibody, Confocal, Western blot, Biochemical fractionation) PMID 36211980
- COMT: (Intact tissue, Antibody, Electron Microscopy) PMID 7617303
- SRGAP3: (Cultured neurons, Over-expression, Confocal) PMID 30123108
- CPEB4: (Intact tissue, Cultured neurons, Over-expression, Antibody, Confocal, Western blot, Biochemical fractionation) PMID 17024188
- PTK2B: (Intact tissue, Antibody, Confocal) PMID 22973009
- ERBIN: (Cultured neurons, Antibody, Confocal) PMID 23354328
- NAPA: (Intact tissue, Antibody, Electron Microscopy, Microscopy, Western blot, Biochemical fractionation) PMID 11718992
- ADD2: (Intact tissue, Antibody, Confocal) PMID 21435557; (Cultured neurons, Antibody, Confocal) PMID 9679146
- CAP2: (Cultured neurons, Antibody, Super resolution, Confocal, Western blot, Biochemical fractionation) PMID 33094279
- ALK: (Intact tissue, Antibody, Confocal) PMID 22949158
- CDK5: (Intact tissue, Antibody, Confocal) PMID 11276227
- CACNB1 (calcium voltage-gated channel auxiliary subunit beta 1): (Cultured neurons, Over-expression, Wide-field fluorescence) PMID 19996312
- GIT1: (Intact tissue, Cultured neurons, Antibody, Confocal, IP + WB/MSMS) PMID 25284783
- CAPN1: (Cultured neurons, Over-expression, FRET) PMID 10688895
- CARMIL3: (Cultured neurons, Genetic transformation, Confocal) PMID 30674877
- WASF1: (Cultured neurons, Over-expression, Confocal) PMID 16190876
- NCS1: (Intact tissue, Antibody, Electron Microscopy) PMID 12351722
- RASGRF1: (Non-neuronal tissue, Cultured neurons, Antagonist / agonist, Antibody, IP + WB/MSMS, Confocal) PMID 14622581
- SRCIN1: (Cultured neurons, Antibody, Electron Microscopy) PMID 18662323; (Cultured neurons, Antibody, Confocal) PMID 19146815
- CDC42: (Cultured neurons, Over-expression, FRET) PMID 33531495
- PRAF2: (Intact tissue, Antibody, Electron Microscopy) PMID 26645984
- ELAVL1: (Intact tissue, Cultured neurons, Antibody, Confocal, Western blot, Biochemical fractionation) PMID 26554012
- DTNB: (Cultured neurons, Antibody, Confocal) PMID 35098363
- KIF2C: (Intact tissue, Cultured neurons, Antibody, Western blot, Biochemical fractionation, Confocal) PMID 35138249
- CPEB2: (Intact tissue, Genetic transformation, Electron Microscopy) PMID 23083740
- LAMP1: (Cultured neurons, Over-expression, Confocal) PMID 31597090; (Cultured neurons, Over-expression, Confocal) PMID 28630145
- LRFN2: (Intact tissue, Cultured neurons, Antibody, Electron Microscopy, Confocal) PMID 31368584
- PFN1: (Intact tissue, Cultured neurons, Antibody, Electron Microscopy) PMID 15654839
- PPP1CA: (Intact tissue, Antibody, Electron Microscopy) PMID 7724573
- AGO2: (Cultured neurons, Over-expression, Confocal) PMID 29735530
- THY1: (Intact tissue, Genetic transformation, Confocal) PMID 11086982
- EIF4B (eukaryotic translation initiation factor 4B): (Cultured neurons, Antibody, Confocal) PMID 25332164
- CRMP1: (Cultured neurons, Intact tissue, Antibody, Confocal, Biochemical fractionation, Western blot) PMID 18003833
- STRN4: (Cultured neurons, Antibody, Confocal) PMID 28442576
- INA: (Intact tissue, Antibody, Electron Microscopy, Biochemical fractionation) PMID 9310396; (Intact tissue, Antibody, Electron Microscopy) PMID 25869803
- HNRNPK: (Cultured neurons, Antibody, Confocal) PMID 24990929
- PLAT: (Cultured neurons, Over-expression, Wide-field fluorescence) PMID 16555239; (Intact tissue, Cultured neurons, Antibody, Wide-field fluorescence, Western blot, Biochemical fractionation) PMID 15496678
- LATS1: (Cultured neurons, Antibody, Over-expression, Confocal) PMID 29317530
- RPS6KB1: (Cultured neurons, Antibody, Confocal) PMID 14623952
- CALB1: (Intact tissue, Over-expression, Two-photon microscopy, Fluorescence recovery after photobleaching) PMID 15809430
- PRKAR2B: (Intact tissue, Over-expression, Two-photon microscopy) PMID 19447092; (Cultured neurons, Antibody, Confocal) PMID 24464040
- MYO9A: (Cultured neurons, Antibody, Western blot, Biochemical fractionation, IP + WB/MSMS) PMID 26834556
- HPCA: (Cultured neurons, Over-expression, Wide-field fluorescence) PMID 20704590
- RPL8: (Intact tissue, Antibody, Mass-spectrometry) PMID 23071613
- TRIO: (Intact tissue, Cultured neurons, Over-expression, Antibody, Confocal, Western blot, Biochemical fractionation) PMID 27907191
- MARK2 (microtubule affinity regulating kinase 2): (Cultured neurons, Antibody, Confocal) PMID 21865452
- ABI3: (Intact tissue, Cultured neurons, Antibody, Confocal, Biochemical fractionation, Western blot) PMID 22485184
- DGKQ: (Intact tissue, Cultured neurons, Antibody, Confocal, Western blot, Biochemical fractionation) PMID 26748701
- SLC29A1: (Intact tissue, Antibody, Electron Microscopy, Microscopy) PMID 16226730
- UBE2M: (Intact tissue, Antibody, Biochemical fractionation, Western blot) PMID 25581363
- PRKAR1B (protein kinase cAMP-dependent type I regulatory subunit beta): (Intact tissue, Over-expression, Two-photon microscopy) PMID 19447092
- EIF4E: (Intact tissue, Cultured neurons, Antibody, Confocal, Western blot, Biochemical fractionation) PMID 11980711; (Intact tissue, Antibody, Electron Microscopy) PMID 12711090
- RNF138: (Intact tissue, Cultured neurons, Antibody, Western blot, Biochemical fractionation, Confocal) PMID 28167673
- SH3GL2: (Intact tissue, Cultured neurons, Antibody, Electron Microscopy, Confocal, Western blot, Biochemical fractionation) PMID 25771685
- KLHL17: (Intact tissue, Antibody, Electron Microscopy, Western blot, Biochemical fractionation) PMID 12063253
- RPLP0: (Intact tissue, Antibody, Mass-spectrometry) PMID 23071613
- BRAF: (Intact tissue, Antibody, Electron Microscopy) PMID 1884206
- ACTR3: (Cultured neurons, Over-expression, Wide-field fluorescence) PMID 18430734; (Intact tissue, none of the above, Mass-spectrometry, Biochemical fractionation) PMID 15020595
- RHOA: (Intact tissue, Over-expression, Two-photon microscopy) PMID 21423166; (Cultured neurons, Over-expression, Confocal) PMID 24352656
- ACTR2: (Intact tissue, none of the above, Mass-spectrometry, Biochemical fractionation) PMID 15020595
- VASP: (Cultured neurons, Over-expression, Super resolution) PMID 25293574
- RGS14: (Intact tissue, Antibody, Electron Microscopy) PMID 16819986
- SNAP23: (Intact tissue, Cultured neurons, Antibody, Electron Microscopy, Confocal) PMID 20118925
- KIF1A: (Cultured neurons, Over-expression, RNAi / shRNA, Confocal, IP + WB/MSMS) PMID 30021165
- GNAI1: (Cultured neurons, Antibody, Confocal, Western blot, Biochemical fractionation, IP + WB/MSMS) PMID 16299499
- SPTB: (Cultured neurons, Antibody, Confocal) PMID 11454415
- WLS: (Intact tissue, Antibody, Electron Microscopy) PMID 24333843
- RGS12 (regulator of G protein signaling 12): (Intact tissue, Antibody, Electron Microscopy) PMID 16819986
- GDA: (Cultured neurons, Non-neuronal tissue, Intact tissue, Antibody, Over-expression, IP + WB/MSMS, Confocal) PMID 10542258
- SNX27: (Cultured neurons, Over-expression, Antibody, Confocal, IP + WB/MSMS) PMID 24458027
- VEZT: (Cultured neurons, Antibody, Confocal) PMID 22745500; (Cultured neurons, Antibody, Confocal) PMID 34642320
- CD44: (Intact tissue, Antibody, Electron Microscopy) PMID 27798233
- VPS35: (Intact tissue, Cultured neurons, Antibody, Electron Microscopy, Confocal) PMID 29445238; (Intact tissue, Cultured neurons, Non-neuronal tissue, Over-expression, Antibody, Confocal, Western blot, Biochemical fractionation, IP + WB/MSMS) PMID 26521016
- DIP2A: (Cultured neurons, Intact tissue, Antibody, Microscopy, Western blot, Biochemical fractionation) PMID 31600191
- CPLX2: (Intact tissue, Antibody, Electron Microscopy) PMID 10430466
- FZD9: (Intact tissue, Cultured neurons, Antibody, Confocal, Western blot, Biochemical fractionation) PMID 27402827
- CPLX1: (Intact tissue, Antibody, Electron Microscopy) PMID 10430466; (Intact tissue, Antibody, Confocal) PMID 26019341
- SYT3 (synaptotagmin 3): (Intact tissue, Cultured neurons, Antibody, Confocal, Western blot, Biochemical fractionation) PMID 30545844
- NGDN (neuroguidin): (Cultured neurons, Antibody, Confocal) PMID 22727665
- ZDHHC5: (Intact tissue, Cultured neurons, Non-neuronal tissue, Antibody, Confocal, Western blot, Biochemical fractionation, IP + WB/MSMS) PMID 22325201
- NRG1: (Intact tissue, Antibody, Electron Microscopy, Confocal) PMID 24803543
- CASK: (Intact tissue, Antibody, Electron Microscopy) PMID 9660869
- AP3D1: (Intact tissue, Antibody, Electron Microscopy) PMID 20089890
- LNX1: (Intact tissue, Cultured neurons, Antibody, Over-expression, Confocal, Biochemical fractionation, Western blot) PMID 30185604
- ANK3: (Cultured neurons, Antibody, Over-expression, Super resolution, Confocal) PMID 25374361; (Intact tissue, Antibody, Super resolution) PMID 31813652
- SEPTIN11: (Intact tissue, Cultured neurons, Antibody, Electron Microscopy, Confocal, Biochemical fractionation) PMID 19380581
- HIP1R: (Intact tissue, Antibody, Electron Microscopy, Western blot, Biochemical fractionation) PMID 12650982
- SYT17: (Cultured neurons, Over-expression, Confocal) PMID 31387992
- TSPAN7: (Cultured neurons, Antibody, Confocal, IP + WB/MSMS) PMID 22445342
- PALM (paralemmin): (Cultured neurons, Over-expression, Antibody, RNAi / shRNA, Confocal) PMID 18287537
- CYFIP1: (Intact tissue, Antibody, Electron Microscopy) PMID 24050404
- CAPN2 (calpain 2): (Cultured neurons, Over-expression, FRET) PMID 20089917
- GIPC1: (Intact tissue, Antibody, Electron Microscopy) PMID 16819522
- DACT1: (Intact tissue, Cultured neurons, Antibody, Confocal, Western blot, Biochemical fractionation) PMID 20335472
- ABL2: (Cultured neurons, Over-expression, Confocal) PMID 23365224
- PDXP: (Intact tissue, Genetic transformation, Microscopy, IP + WB/MSMS) PMID 27212638
- PRMT8: (Cultured neurons, Antibody, Confocal, Western blot, Biochemical fractionation) PMID 32521269
- MRTFA: (Cultured neurons, Antibody, Confocal, Western blot, Biochemical fractionation) PMID 29335431
- C9orf72: (Intact tissue, Antibody, Western blot, Biochemical fractionation, Confocal) PMID 31651360
- FGF22: (Cultured neurons, Over-expression, Antibody, Confocal) PMID 20505669
- STX3: (Cultured neurons, Antibody, Super resolution) PMID 23395379
- PICALM: (Intact tissue, Antibody, Electron Microscopy) PMID 15558718
- USP9X: (Intact tissue, Antibody, Super resolution) PMID 31813652
- LASP1: (Intact tissue, Cultured neurons, Antibody, Electron Microscopy, Confocal, Western blot) PMID 15372503
- NCKIPSD: (Cultured neurons, Over-expression, Antibody, Confocal) PMID 23342115
- ICAM5: (Intact tissue, Antibody, Electron Microscopy) PMID 23897576; (Cultured neurons, Antibody, Confocal) PMID 16467526
- HNRNPA3: (Intact tissue, Cultured neurons, Over-expression, Wide-field fluorescence, Mass-spectrometry, Biochemical fractionation) PMID 15169875
- ATP1A3: (Intact tissue, Antibody, Confocal) PMID 19082858
- SIPA1L1: (Cultured neurons, Antibody, Confocal) PMID 11502259
- ADAM10: (Cultured neurons, Antibody, Confocal) PMID 17301176
- RPS23P1: (Cultured neurons, Intact tissue, Antibody, Over-expression, Confocal, IP + WB/MSMS) PMID 30292394
- SLC18A2: (Intact tissue, Antibody, Electron Microscopy) PMID 8753875
- ARPC2: (Intact tissue, Antibody, Electron Microscopy) PMID 34269176; (Intact tissue, Antibody, Electron Microscopy) PMID 18509026
- KCTD8: (Intact tissue, Antibody, Electron Microscopy) PMID 33913808
- NECAB2: (Intact tissue, Antibody, Electron Microscopy) PMID 17689978
- PFN2: (Intact tissue, Antibody, Electron Microscopy) PMID 17541406
- NOS1AP: (Cultured neurons, Over-expression, Antibody, Confocal) PMID 20357130
- DIXDC1: (Intact tissue, Cultured neurons, Antibody, Over-expression, Confocal, Biochemical fractionation, Western blot) PMID 27829159
- GNAL (G protein subunit alpha L): (Intact tissue, Antibody, Electron Microscopy) PMID 15063169
- PLK2: (Non-neuronal tissue, Cultured neurons, Over-expression, Antibody, Confocal, Western blot, IP + WB/MSMS, Y2H) PMID 14576440
- MOB4: (Intact tissue, Antibody, Electron Microscopy) PMID 16440294
- EPB41L3: (Cultured neurons, Antibody, Confocal) PMID 19796685
- RMDN3: (Cultured neurons, Intact tissue, Antibody, Western blot, Biochemical fractionation, Super resolution) PMID 30841933
- ARF6: (Cultured neurons, Antibody, Confocal) PMID 26731518
- PHACTR1: (Cultured neurons, Intact tissue, Antibody, Over-expression, Confocal, Western blot, Biochemical fractionation) PMID 15107502
- CAPRIN1: (Intact tissue, Cultured neurons, Antibody, Confocal) PMID 15858068
- NCKAP1: (Intact tissue, Cultured neurons, Antibody, Confocal, Western blot, Biochemical fractionation) PMID 24050404
- JAK2: (Intact tissue, Cultured neurons, Antibody, Confocal, Western blot, Biochemical fractionation) PMID 22284190
- ARHGEF2: (Intact tissue, Antibody, Electron Microscopy) PMID 18399541
- MARK1: (Intact tissue, Cultured neurons, Antibody, Over-expression, Western blot, Biochemical fractionation, Confocal) PMID 27829159
- CALD1 (caldesmon 1): (Intact tissue, Antibody, Electron Microscopy) PMID 11134639
- AGAP2: (Intact tissue, Antibody, Western blot, Biochemical fractionation, IP + WB/MSMS) PMID 28706196
- RASGRF2: (Cultured neurons, Antibody, Microscopy) PMID 23940355
- KIF3B (kinesin family member 3B): (Cultured neurons, Antibody, IP + WB/MSMS, Confocal) PMID 31746486
- RTN4: (Intact tissue, Genetic transformation, Antibody, Electron Microscopy, Confocal, Electrophysiology) PMID 30040841; (Intact tissue, Antibody, Electron Microscopy) PMID 12853107
- MRTFB: (Cultured neurons, Antibody, Confocal, Western blot, Biochemical fractionation) PMID 29335431
- SIGMAR1: (Intact tissue, Antibody, Electron Microscopy) PMID 20167253
- ATR: (Cultured neurons, Antibody, Super resolution, Confocal) PMID 29279380
- TRAF6: (Cultured neurons, Intact tissue, Antibody, Confocal, Western blot, Biochemical fractionation) PMID 28973854
- PRKN: (Intact tissue, Antibody, Electron Microscopy) PMID 15480834
- SPTBN1 (spectrin beta, non-erythrocytic 1): (Cultured neurons, Antibody, Super resolution) PMID 27220554
- CAP1: (Cultured neurons, Antibody, Over-expression, Confocal, Super resolution) PMID 36264429
- MYO5A: (Intact tissue, RNAi / shRNA, Over-expression, Microscopy, Electrophysiology, Biochemical fractionation, IP + WB/MSMS) PMID 18311135
- ROR2: (Cultured neurons, Antibody, Confocal) PMID 26003414
- NCDN: (Cultured neurons, Over-expression, RNAi / shRNA, Confocal) PMID 34907024
- PARN: (Cultured neurons, Antibody, Confocal) PMID 22727665
- PTK2: (Intact tissue, Antibody, Confocal) PMID 22973009; (Cultured neurons, Antibody, Confocal) PMID 27518800
- EIF4EBP2: (Cultured neurons, Antibody, Confocal) PMID 11756682
- KIF1B: (Cultured neurons, Antibody, Confocal) PMID 22945799
- NRGN: (Intact tissue, Antibody, Electron Microscopy) PMID 1528865
- GNAS: (Intact tissue, Antibody, Electron Microscopy) PMID 15063169
- PAK1: (Intact tissue, Antibody, Electron Microscopy) PMID 12012157
- EIF4G1: (Cultured neurons, Antibody, Confocal) PMID 12451124
- KCNJ6: (Intact tissue, Antibody, Electron Microscopy) PMID 23804514
- MPP1: (Cultured neurons, Antibody, Western blot, Biochemical fractionation, Microscopy) PMID 15857683
- ARHGEF15: (Intact tissue, Over-expression, Two-photon microscopy) PMID 28185854
- FLNA: (Cultured neurons, Antibody, Super resolution) PMID 26972007
- CAMK4: (Intact tissue, Antibody, Electron Microscopy) PMID 7477923
- CPEB3 (cytoplasmic polyadenylation element binding protein 3): (Intact tissue, Cultured neurons, Over-expression, Antibody, Confocal, Western blot, Biochemical fractionation) PMID 17024188
- PSD3 (pleckstrin and Sec7 domain containing 3): (Intact tissue, Antibody, Electron Microscopy, Biochemical fractionation, Western blot) PMID 27241101
- CBLB: (Cultured neurons, Antibody, Confocal) PMID 32606037
- RAC1: (Cultured neurons, Over-expression, Confocal) PMID 24352656; (Cultured neurons, Over-expression, Confocal) PMID 15800193
- KIFAP3 (kinesin associated protein 3): (Cultured neurons, Antibody, IP + WB/MSMS, Confocal) PMID 31746486
- VPS52: (Cultured neurons, Antibody, Electron Microscopy) PMID 32473257
- RAB17: (Cultured neurons, Over-expression, Confocal) PMID 24895134
- MAP1B: (Cultured neurons, Antibody, Confocal) PMID 21984824
- KIF17: (Cultured neurons, Antibody, Confocal) PMID 35678994
- EEF1A1: (Cultured neurons, Intact tissue, Antibody, Confocal, Western blot, Biochemical fractionation) PMID 15265584
- WASF3: (Cultured neurons, Over-expression, Antibody, Confocal) PMID 16190876
- HSPA8: (Intact tissue, Antibody, Electron Microscopy, Western blot, Biochemical fractionation) PMID 9878698
- TAOK2: (Cultured neurons, Antibody, Confocal) PMID 28065648
- PUM2: (Cultured neurons, Antibody, Confocal) PMID 16775137
- ZDHHC8: (Intact tissue, Cultured neurons, Non-neuronal tissue, Antibody, Confocal, Western blot, Biochemical fractionation, IP + WB/MSMS) PMID 22325201
- MINK1: (Cultured neurons, RNAi / shRNA, Antibody, Western blot, Biochemical fractionation, Confocal) PMID 21048137
- DCLK1: (Cultured neurons, Over-expression, Confocal) PMID 23385585
- DYNLL2: (Cultured neurons, Over-expression, Wide-field fluorescence, FRET) PMID 22328512
- DOCK10: (Intact tissue, Cultured neurons, Antibody, Confocal, Western blot, Biochemical fractionation) PMID 25851601
- RAPGEF2: (Cultured neurons, Intact tissue, Antibody, Over-expression, Confocal, IP + WB/MSMS, Western blot) PMID 26490870
- STRN: (Intact tissue, Antibody, Electron Microscopy) PMID 9607707
- CYTH2: (Intact tissue, Antibody, Electron Microscopy) PMID 30151872
- DDN: (Intact tissue, Antibody, Electron Microscopy) PMID 33524899
- TFRC: (Cultured neurons, Antibody, Confocal) PMID 26880306
- DMD: (Intact tissue, Cultured neurons, Antibody, Genetic transformation, Confocal) PMID 35098363
- UBE2N (ubiquitin conjugating enzyme E2 N): (Intact tissue, Cultured neurons, Antibody, Confocal, Biochemical fractionation, IP + WB/MSMS, Western blot) PMID 28973854
- FAAH: (Intact tissue, Antibody, Electron Microscopy) PMID 15233753
- APC: (Cultured neurons, Antibody, IP + WB/MSMS, Confocal) PMID 31746486
- PURA: (Cultured neurons, Antibody, Confocal) PMID 28404748
- PIK3C3: (Cultured neurons, Over-expression, Confocal) PMID 20955765
- GNA13: (Cultured neurons, RNAi / shRNA, Antagonist / agonist, Western blot, Confocal) PMID 34665640
- STX4: (Cultured neurons, Over-expression, Confocal) PMID 24895134; (Cultured neurons, Over-expression, Antibody, Confocal) PMID 27662481
- BCL11A: (Intact tissue, Cultured neurons, Antibody, Confocal, Western blot, Biochemical fractionation) PMID 17455301
- CPEB1: (Cultured neurons, Antibody, Confocal) PMID 22727665
- ARHGAP12: (Cultured neurons, Over-expression, Antibody, Confocal) PMID 26854232
- LIMK1: (Cultured neurons, Over-expression, Confocal) PMID 25884247
- EXOC7: (Cultured neurons, Antibody, Super resolution, Confocal, Biochemical fractionation, Western blot) PMID 30374940
- ARHGAP39 (Rho GTPase activating protein 39): (Cultured neurons, Antibody, Confocal) PMID 24656827
- ATAD1: (Intact tissue, Cultured neurons, Antibody, Confocal, Western blot, Biochemical fractionation) PMID 21496646
- CAMKV: (Cultured neurons, Antibody, Confocal, Western blot, Biochemical fractionation) PMID 27796283
- PRKACA: (Intact tissue, Antibody, Confocal) PMID 11716788
